Organism: Mus musculus
Source: DIANA-TarBase v9

Targets supported by HITS-CLIP (1):
- Scp2 (sterol carrier protein 2, liver)

microRNA: mmu-miR-292b-5p
